Organism: Homo sapiens
Source: ChEA3 tissue library, upper GI
Content: genes co-expressed with the factor in samples of this tissue

Co-expressed genes (300):
AC008171.1, RP11-777B9.1, RP11-56H7.2, CTD-2509G16.1, RP11-470B22.1, HNRNPH1P1, LARP7P3, TBC1D3F, L34079.2, CTD-3233P19.7, RP11-491H9.3, RP11-419L20.2, RP11-75A9.3, SRPK2P1, ATP5MC1P7, KRT8P40, CTD-2027I19.2, TACR3, SYCP2L, FAR1P1, KRT18P25, XXBAC-B33L19.15, AC074117.13, GCGR, PRSS2,
RP11-1029M24.1, ANKRD61, KRT18P29, RPL23AP71, RP11-131K17.1, RP11-278J20.2, CKMT2, HNRNPA1P37, RPL7AP12, AC002310.13, RP1-130G2.1, RPS6P22, CYP2C9, HOOK2, RPSAP1, RNPC3, C1orf210, RP11-259F16.3, RPL21P103, TFF2, F2, MAGOH2P, FN3K, ELOCP22, RRN3P1,
PIP5K1B, RHBDL1, BMS1P12, RP11-778D9.4, RP11-776K3.1, MSMB, TOGARAM1, RP11-15B24.5, RP11-448G4.2, PDCD4, AC012065.5, RPS16P9, ZNF321P, LINC00265-2P, BMS1P8, NFAT5, RP11-219A15.1, ANXA10, AMDHD2, RP11-134G8.6, NUBPL, RPL23AP32, SOHLH2, HSD17B3, ARHGEF28,
BRIP1, PLGLA, SLC22A2, RNF135, PROC, PI4KAP2, CATSPERT, TUT1, NTN5, AC008522.1, CARMIL1, SETP3, AC074141.3, SLC9C1, MTHFR, CTD-2372A4.1, RP11-301M17.1, POLR1C, YY1AP1, RP11-520B13.8, RP11-486M3.3, RASSF6, RPS26P3, TLK1, SNX18P8,
GATA6, MTCO1P12, WASF2, RPL21P108, CDC14A, PREX2, RP11-809N8.5, LY6G6D, TATDN2P2, DDX51, THAP12P9, MST1L, YIPF7, MTCO2P11, RPL7P60, CXADR, PNPLA2, RAB11FIP2, RP11-42D20.1, TEX11, RP11-231C18.3, AXL, SMG9, CTD-2554C21.2, HMGB1P20,
RPL23AP55, FAM20A, WDR25, RFFL, FGF9, FHIP1B, RPS26P47, RP11-83M16.3, SH3TC1, C6orf163, CCDC126, AC019181.3, RP11-211A18.2, RGN, TRIM60P16, RBSN, LPAR4, STK36, CBFA2T3, RP11-758I14.3, RP11-153I24.5, SYNE1, VASN, MASTL, FHIT,
CT62, FLG2, RP11-299L17.1, ACY1, SLC38A4, FOXQ1, GLYR1, CABP4, DNASE1L2, TMEM51, RPL10AP3, KCNJ13, RPL23AP77, KCNJ11, ZNF391, AC016712.2, BLNK, UCP3, MBTPS1, TCERG1, IQGAP2, NEU3, RP11-52B19.10, MLPH, RP11-55K22.2,
DOCK6, C17orf107, RP11-309L24.4, RP11-335G20.7, ESR2, TMEM41B, C2CD4B, UBL3, RDH16, IMPDH1P10, PRRG2, SULT1C2, PON1, RPL31P1, ZNF662, PLSCR5, SASH1, NBPF26, F2RL1, SYNE3, MAP3K5, TTLL7, TNFRSF11A, DNM1P46, LCA5,
MGARP, PRDM11, NAGS, DNPEP, SSH3, ADIPOR2, RPL35AP3, BMP3, RP11-296O14.2, RPL3P12, RPL21P135, H2BP1, RPL14P3, CDK14, RPS4XP21, ABHD17C, TMEM39A, RP11-546B8.5, LIMS2, ZNHIT6, FHDC1, RP11-162A23.5, PRAMEF17, TBC1D3P2, HAL,
CH17-385C13.2, RP11-1277A3.2, NKAPP1, ACOT8, ARHGAP17, RP11-390K5.1, RPL34P33, AC074367.1, H4C5, DISP1, RP11-15G8.1, FNBP4, FAM193A, USP45, RP11-798K23.5, USP3, ATP6V0E2, RP11-472I20.5, FTH1P7, PTAR1, ZNF816-ZNF321P, CCDC183, HSPA12A, HSD17B11, RGR,
LIMS3, ATF7, RP11-271C24.3, RPL10P15, CBX3P3, PEBP4, RPS13P2, CTD-2583A14.10, LDHC, CDRT4, RP11-295B17.6, RPL13, ELAPOR1, ZNF415, SVIL2P, RP11-705C15.2, PRKD3, MICA, CCNH, C5orf63, GPR37, STARD13, MUS81, CTD-2547L16.3, UVSSA,
CLDN18, TMEM131, RHPN2, SPATA31F1, CYP2D8P, NUS1P3, SLC25A46, OR13D1, RPS4XP22, CGB1, DENND4C, MPRIPP1, FSHR, RAP2CP1, CCDC66, NAA16, ZNF705A, INO80D, SLC4A4, AC104131.1, ACTN4P1, RP11-173E2.1, UIMC1, NEK6, CD248

Transcription factor: ZNF552 (zinc finger protein 552)
